GO term: G protein-coupled glycine receptor activity
Species: Bos taurus
Database: Gene Ontology annotations
Description: Combining with glycine and transmitting the signal across the membrane by changing the activity of intracellular G protein signaling.
Identifier: GO:0160079
Synonyms: metabotropic glycine receptor activity; mGlyR
Parent terms: is a G protein-coupled neurotransmitter receptor activity
Aspect: molecular function
Evidence codes: ISS sequence or structural similarity

Genes annotated directly (1):
- GPR158 (G protein-coupled receptor 158): enables, ISS
